Organism: Mus musculus
Source: TFLink, small- and large-scale evidence (part 3 of 3)

Targets, continued:
Tmem145, Zfp457, Chd7, Arhgef2, Rnf5, Trim25, Aicda, Cdx2, Zcchc9, Zfp784, Stard13, Mrpl4, Snx12, Elavl1, H2aj, Hikeshi, Nop56, Gpatch11, Tnfsfm13, Fhit, Adam9, Hsd17b7, E2f7, Ric8a, Hpdl,
Nthl1, Arl2, Ubxn2b, Brd8dc, Rab3gap1, Oxsm, Zfp764l1, Gnpat, Sack1g, Podxl, Mcts1, Gemin7, Zfp998, Tgfa, Snd1, Mfge8, Pou2f1, Snw1, Endod1, Pacsin2, Pax6, Mxra7, Pms1, Ift70a1, Atp6ap1,
Oma1, Hpcal1, Tsfm, Fbxw9, Fgd2, Paxbp1, Rac1, Nelfa, Mtr, Rassf7, Cyrib, Mcts2, Rnf125, Ipo5, Net1, Efna2, Slc7a3, Vps26c, Gtpbp4, Paip2, Slc34a2, Ufc1, Dut, H4c1, Bach1,
Tmem88, Mmd, B3galt4, Pex11g, Setd3, Tnni1, Depdc7, Hid1, Clcn7, Amdhd2, Dnaaf10, Atad2b, Commd1, Wdr90, Clns1a, Foxj3, Fbxo43, Mettl8, Adgrf2, Fbxl12, Barhl1, Usp53, Mrps18b, Rundc1, Slc25a4,
Vipas39, Fzd3, Slc25a39, Supt7l, Zfp36l1, Srrm3, Rtn4rl1, Fam114a2, Slc35f5, Xpnpep1, Hpgd, Zbtb8os, Palb2, Ablim3, Snx29, Foxk1, Yipf2, Acap3, Teddm2, Emc8, Fmnl3, Gm26938, Polr3b, Zscan21, Zfp282,
Snap91, Tpsg1, Vps25, Wfdc10, Zfp51, Cry1, Cpt1c, Tunar, Ptk2b, Lrp8, Vdac3, Akr1e1, Col1a1, Pard3, Parpbp, E2f6, G6pdx, Ldlrad3, Rpp14, Acvr1b, Nubpl, Cdc42bpa, Inca1, Sphk1, Herc4,
Gal3st1, Nsun6, Dnajc12, Eif4h, Exosc9, Ifi205, Vps37d, Zfp704, Fancc, Mgat5, Morn5, Mrpl51, Arhgap39, Wnk4, Arg1, Gba1, Glce, Adk, Dusp19, Sycp3, Celf6, Fam135a, Phf12, Kcnc3, Crebzf,
Mymx, Hat1, Lats2, Tmem135, Mrpl53, Xpnpep3, Sos2, Bclaf1, Tbce, Sema6a, Mrpl9, Slc25a28, Wdr53, Sfxn2, Snu13, Pla2g10, Creb3l1, Riok3, Tmem179, Slc4a1ap, Homer1, Ppp4c, Gpatch3, Cacng3, Prmt8,
Polr3k, Eml2, Txnrd2, Fan1, Chst10, Msantd3, Tnrc6c, Immt, Strn3, Ttll10, Parva, Ptov1, Cfap45, Sdad1, H2bc7, Pvr, Glmn, Kdm1a, Trp53inp1, Avil, Polr2i, Gm16253, Mbd4, Fam234b, Dph3,
Rab12, Rbm12b1, Snx10, Spindoc, Wdr37, Notch3, Trio, Tmem231, Rhox4g, Hectd1, She, Tmem230, Mrpl57, Coq7, Gadd45gip1, Thra, Grn, Zfp583, Hoxd13, Kat2a, Inpp5f, Atp11b, Prim1, Ykt6, Pigg,
Morf4l2, Gm20696, Slc33a2, Mcm7, Nhp2, Noct, Zmat3, Ccnf, Cars2, Crtc1, Cox8a, Cox7b, Marchf8, Zfp354c, Ier3, Txlng, Ulk1, Prpf4, Rnf227, Psen1, Dpcd, Nqo1, Myo16, Ier5, Bloc1s1,
Spag1, Dcph1, Cpap, Golgb1, Hbs1l, Qtman, Cfdp1, Npat, Luc7l2, Syvn1, Atp13a3, Faap100, Stum, Snapc3, Noc3l, Aatk, Samd8, E2f1, Msx1, Bod1l, Snurf, Ndufc2, Nrarp, Spring1, Tbl2,
Hoxb5, Zfp638, Ndufb5, Ptprr, Glb1l, Mroh6, Dyrk3, Exosc2, 4921504E06Rik, Lrrc8d, Uncx, Tph2, Wdr31, Wdr74, Dynll2, Tuba1b, Spry4, Casp8ap2, Atp9b, Lpp, B4gat1, Acbd7, Topbp1, Scand1, Cryab,
Tubb4b, Vsig10, Polr1f, Fam131a, Syt11, Prdm14, Mtarc2, Man2b2, Ostc, Tmem234, Zfp608, Minpp1, Atp5mk, Msrb3, Cwc15, Ptges3l, Abhd3, Hk1, Gbx2, Zfp503, Pradc1, Ptpn3, Nek2, Magoh, Hexim2,
Psmc5, Secisbp2l, Btd, Zfp143, Abcg1, Tbc1d12, 1500011B03Rik, Slc37a2, Zranb2, Prmt9, Nek11, Coasy, Pdrg1, Erc1, U2af2, Dgcr2, Pear1, Arhgap26, Stard3, Dnhd1, Cwc27, Zfp839, Ralgds, Nfxl1, Ywhab,
Cpsf4l, Hsp90aa1, Eif1ax, Tmem45a, Cpt1a, Dusp10, Ehd3, Abi2, Tom1l2, Snx13, Tigd3, Tab3, Gm17349, Elavl2, Psmd9, Zfp619, Trp53rkb, Sh3bp2, Rbm5, Ramacl, Klhl42, Shc1, Snapin, Psmc1, Siae,
Zfp367, Gcat, Zc2hc1a, Psmd13, Rps19, Slc2a3, Ssbp3, 1810010H24Rik, Xpo6, Fzd1, Itsn1, Ap3m1, Apmap, Hdhd5, Rell1, Zc3h7a, Qtrt2, Bmi1, Haus8, Tubgcp4, Nova2, Scoc, Ints3, Arhgef38, Dock7,
Slc6a21, Pakap, N4bp2, Kctd21, Sncaip, Cldn4, Akap12, Gm14401, Ncapd2, Nos2, Clasp1, Tbc1d15, Rpl29, Rptor, Ncam2, Cdc50a, Cd59a, Srsf5, Mybl2, Klf5, Mtif2, Ubxn6, Slco1a6, Nubp2, Tomm6,
Dusp14, Xxylt1, Saxo2, Ms4a5, D3Ertd751e, Ufm1, Nudt2, Mtmr12, Etfrf1, Zfp575, Hsd17b8, Cox17, Zfp691, Spice1, Pltp, Hdac9, Morc2a, Ccm2, Gpt2, Ca7, Epn1, Dram1, Ube3d, Necab3, Bbs4,
Dbf4, Fam149b, Slc17a5, Safb2, P4hb, Ubr1, H1f2, Wdr43, Tuba4a, Edc3, Sntg2, Unc93b1, Phb1, Trim6, Tulp3, Slc25a20, Eif4e, Dis3l2, Tpp1, Cd9, Ccdc51, Gcsam, Abhd12, Aldoart2, H2-T22,
Gm5464, Shld2, Sesn3, Uxs1, Zfp46, Dnajc14, Pierce2, Tbc1d14, Gen1, Tfcp2, Ankrd40, 2310057M21Rik, Chek1, Nipa2, Rnf6, Zfp975, Mrm3, Slc31a1, Ndufs1, Rrs1, Ddt, Cd74, Smim13, Anapc10, Anks3,
Pcdhb2, Reep5, Strn4, Zfp62, Elp2, Cibar1, Pdss1, Cplx3, Ptpra, Klhl20, Cox5b, Osr2, Plekhg3, Terf2, Eaf1, Poli, 1700109H08Rik, Crybg1, Rnf31, Izumo2, Bbx, Hinfp, Tead3, Kiaa1522, Ndufb10,
Taf9, Galnt7, Lcmt1, Zfp458, Stx4a, Tia1, Zfp202, Agfg2, Msto1, Ido2, Rrp8, Ptdss1, Apoo, Atf6, Epas1, Cox6a1, Sap30bp, Dnajb4, Sp4, Aagab, Rgcc, Cadm4, Mybphl, Dhx36, Ficd,
Hrh1, Sphk2, Lhfpl5, Ube2ql1, Pcdhb19, Rapgef1, Apip, Akap8, Ndufa11, Smarca4, Golga2, Rnf38, Wdr62, Fam43a, Mme, Bscl2, Exoc3, Stub1, Irs2, Rimbp2, Dzank1, Rab1b, Phf1, Tnfrsf12a, Ptgr2,
Sigmar1, B4galt1, Csrnp2, Fbxl4, Grin1, Ntrk1, Dkkl1, Foxn4, Stkld1, Mks1, Fam234a, Cetn4, Prdm4, Gm20422, Stau1, Pcx, Tmem87b, Micos10, Zcchc10, Chordc1, Ndc1, Plp2, Tuba1c, Denr, Zmym3,
Sdk1, Ccnl1, Kifc3, Rpl10, Tbcel, Uqcc6, Slc25a5, Atosb, Slc33a1, Eif2b4, Rpl39, Prelid2, Pygo2, Amigo1, Cdiptos, Tubb2b, Hmgcl, Defb30, Sema3b, Wdhd1, Tmtc1, Coa3, Htr1a, Hyal3, Dcaf11,
Pinx1, Epop, Slc10a4, H2-Eb1, Cep126, Spata33, Dus2, Pacsin1, Cdc42ep1, Taf12, Zfp346, Slc44a1, Cnot2, Slc25a22, Degs1, Tmem11, Tmem167, Tzmp1, Hspd1, Plekhb2, Srp68, Ddah1, Rabac1, Plbd2, Psma2,
Kat7, Mterf4, Pde9a, Tatdn3, Cdk2, Eci2, Gm4924, Ttpal, Inava, Sos1, Twf1, Gm10801, Tanc2, Iffo1, Stom, Hadhb, Slc39a11, Atp5mj, Itpa, Taf5, Sec16a, Cdca5, Grina, Acads, Zdhhc16,
Zpr1, Samd9l, Hmgn2, Bag3, Itga9, Tmx4, Dcaf7, Ccdc85c, Sufu, Bbs12, Zfp977, Nudcd1, Enkur, Fam178b, Lrrc59, Jagn1, Tspan13, Cenpm, Sh3bp4, Tmem168, Eps15l1, Chd8, Casp2, Mtfr1l, Bcdin3d,
Dph1, Taok1, Mtres1, Clcn2, Bend6, Acp6, Lipt2, Taf4, Sftpd, Uba6, Ube2e2, Polr2k, Calm3, Rasd1, Zfp958, Ydjc, Gpat4, Zfp329, Luzp1, Hibadh, Rsl24d1, Tecr, Camta1, Kansl3, H3c2,
Mta2, Mt-Cyb, Abcd1, Ubxn4, Mul1, Polr2g, Lrrn4, Smim17, Taok2, Cog1, Atraid, Tyms, Arpc5l, Pcf11, Neurog1, Cyth3, Rora, Zhx1, Gpatch8, Gm49486, Scn2a, Ercc6, Gask1b, Obsl1, Drc2,
Cog4, Supt4a, Vrtn, Pigo, Ro60, Dag1, Smpd1, Epb41l5, Pdia3, Cul9, Wdr55, Btbd9, Map4k1, Huwe1, Plpbp, Yrdc, Lhfpl2, Zfp644, Mctp2, Scml4, Rmnd5a, Dok5, Gls, Smim29, Cptp,
Gstm1, Sall2, Raph1, Rffl, Cenatac, Mrps34, Cox5b-ps, Nmrk1, Kif2a, Med13l, Mpz, Actl6b, Aunip, Mrpl16, Mrps21, Naa40, Styx, Rcor2, Baz1a, Nt5m, Hoxd4, Tfcp2l1, Msl3l2, Znfx1, Ly6e,
Ppp1r3f, Picalm, Sbk2, Map1s, Brpf1, Eipr1, Trappc9, Zbtb41, Msh3, Ghitm, Vezt, Ncoa6, Gar1, Plxnb1, Zswim1, Nup37, Marveld3, Eef2k, Apol6, Gm5447, A4galt, Usp10, Arsk, BC049762, Dnajc3,
H2ac25, D8Ertd738e, Ndufs3, Cdc25a, Trpm1, Glmp, Polr2e, Cct7, Cnot4, Mettl13, Lmo1, Sigirr, Slc25a3, Shoc2, Gtf3a, Oaf, Ndufaf8, Sppl2b, Nsf, Stat6, Ddx1, Slc25a42, Cxcl17, Eif1, Wfs1,
Usp18, Gde1, Rbak, Cnst, Wdr76, Nelfcd, Sf3b6, Map1b, Dclk1, Dpf2, Taf4b, Abce1, Ska3, Spock1, Katnbl1, Foxj1, Slc60a2a, Gpr4, Josd2, Etfdh, Ermp1, Rsbn1, Avl9, Klhl28, Lrpprc,
Pitpna, Rpl28, Srrm2, Zfp628, Flvcr1, Diaph2, 1700064H15Rik, Rhog, Yipf5, Clcn3, Slc35e3, Zfp354a, Susd2, Cchcr1, St6gal1, C1rb, Srrm4, Tspyl2, Dennd3, Nsmaf, Cntfr, Zfp94, Mxra8, Krt20, Adgrv1,
Saal1, Madcam1, Il6st, Stk31, Ylpm1, Tshr, Nbeal1, Prcc, Esrp2, Mettl5, Socs7, Mtcp1, Ccdc18, Ngdn, Pfdn1, Hnrnpab, Tspyl1, Ldlrap1, Sinhcaf, Rpl13a, Map3k14, Bicdl2, Hmga1, Tmem94, Sdhaf3,
Ppip5k1, Ogfr, Cul7, Sdccag8, Fahd1, Crat, Fbxl9, Zfp524, Inppl1, Kank2, Wdr13, Evi5, Gnai3, Ddx52, Tmem265, Ca11, Hars1, Lsm4, Diaph3, Hhatl, Srgap3, Tex10, Akap8l, Yif1a, Ccdc126,
Wasf3, Eif3b, Hic2, Kras, Washc2, Lars1, Pck2, Bysl, Rmnd1, Sf1, Uck1, Msrb2, 3110070M22Rik, Mtfmt, Pdcl3, Eif2b3, Sass6, Zyg11b, Ppp2r2a, Ppt1, Ren1, Ppme1, Gtf2f1, Aebp2, Ppan,
Homez, Aimp1, Znhit6, Asap1, Akr1c13, Rubcn, Dhx32, Tent5b, Tlr1, Swt1, Mtg1, Kifc2, Pan3, Eif3f, Rpl41, Ssr4, Hprt1, Polr3h, Ccdc14, Arpc1a, Cabcoco1, Mogat1, Cdh24, Ablim1, Pank4,
P2rx4, Tut7, Rbm38, Pfkfb3, Marf1, Prorp, Ankrd28, Dixdc1, Tlcd2, Cyb5r4, Mis18a, Caml, Kiss1r, Ctr9, Rcc2, E2f4, Cfap97d1, Mgat4f, Sfxn1, Dagla, Lancl1, Ptma, Zc3h13, Rnf43, Lyrm2,
Rpgrip1, Oxct1, Kat8, Arf6, Cmya5, Clp1, Fam120a, Rps2, Fkbp5, Mettl9, Mdn1, Ackr4, Extl3, Trim56, Gnao1, Kiz, Hpcal4, Dicer1, Tmed1, Slc20a2, Mpdu1, Myd88, Pwp2, Pdlim1, Smim8,
Ska2, Map2k3, Tmem106c, Ttc27, Tomm70a, Whrn, Naa30, H2-Q7, Zfp207, Tcaf1, Emd, Foxa3, Tppp, Top1mt, Thap2, Megf9, Tatdn2, Slc25a40, Stox1, Tmem140, Dars2, Apba3, Mpp2, Ell2, Ehd4,
Apol7a, Peg12, Sgpl1, Reps1, Smim45, Epb41l2, Lactb2, Lyrm9, Nploc4, Rexo5, Arfgef2, Atrn, Abca15, Pcif1, Arfgef1, Rsrc1, Rwdd3, Trit1, Napg, Steap3, Anapc16, Susd6, Trim26, Pdlim5, Depdc1a,
Snx11, Nmnat1, Nans, Aste1, Tap1, Plscr1, Odad3, Pcdhga5, Prxl2c, Ppm1k, Pbx2, Sem1, Ucp3, Polr1has, Lrsam1, Rab7, Ptrh1, Otud6b, Mbtps1, Unc119, Paics, Birc2, Ess2, Sh3d19, Ppp6c,
Nck2, Tbc1d25, Acap2, Mapk6, Vta1, Mrpl36, Cish, Ift57, Ndufa9, Mapk8, Pias4, Cbfa2t3, Paxx, Stx2, Slc41a2, Sh2d3c, Lyrm1, Polr1h, Hps1, Cip2a, H2ac22, Treml4, Med4, Atp2a2, Slc4a7,
Jade1, Cry2, Chst12, Slc25a15, Rif1, Rpap2, Esrrb, Odad1, Rab29, Wnk2, Rfc3, Ripor3, Commd9, Ercc6l2, Mmaa, Fasn, Hivep3, Trim62, Hivep1, Ankrd13d, Srl, Btg1, Tle3, Rbbp7, Lmbrd1,
Osbpl11, Pars2, Them4, Mtcl1, Il33, Kdm5a, Matk, Mcoln1, Ndufb9, Slc7a4, Ppwd1, Ramac, Cdk7, Slc29a1, Seh1l, Slc16a3, Mrpl33, Cep192, Fbxw2, Psmc6, Gpr160, Nrep, Mrps22, Dok4, Naca,
Zbtb18, Hoxc12, Brcc3, Rbm47, Zmynd15, Ccdc13, 2810021J22Rik, Atp5me, Chst14, Gng8, Zfp36, Zfp30, Tgds, Tmf1, Pikfyve, Glod4, Ccdc181, Timm10, Purb, Kpna1, Sfxn3, Micall2, Sgo2, Cramp1, Rnaseh1,
Fam13c, Fpgs, Stx6, Nlk, Tmem8b, Hmga2, Mfhas1, Mon1a, Slc26a6, Farp1, Grk5, H1f10, Zbtb16, Gm10717, Fbxl6, Mbnl3, Zfp275, Fzd4, Praf2, Jpt2, Triobp, Tars1, Nle1, Eif6, Zcchc14,
Hps6, Ifrd2, Sh2b3, Atf6b, A930002H24Rik, Fhip2a, Ggnbp1, Marchf7, Art5, Prkcq, Zfp106, Znrd2, Calm2, Btn2a2, Alk, Dnmt3l, Fhdc1, Smox, Rrp7a, 1700010I14Rik, Ca13, Pdcl, Slc39a2, Pcdhb22, Trav10n,
Ube2l3, Khk, Prss8, Ap1g2, Ccn3, Hexim1, Vdac2, Cdc26, Letm1, Slc7a5, Slc37a1, Tlk2, Mier3, Eif4a1, Trmt10b, Tmem39a, Kdm6b, Nectin2, P3h3, Tmem50a, Ccnh, Slu7, Mapkbp1, Myo1h, Zc3hc1,
Chek2, Lmbr1l, Usp30, Zfp287, Rimkla, Riox1, Nxph3, Nmt2, Fam98b, Amotl2, Bcl2l13, Tgif1, Ift122, Rnf113a1, Dnm1, Nfyb, Shmt2, Exosc1, Lgr4, Hnrnpa1, Tmem9b, Ywhaq, Gmps, Zfp280c, Leng9,
Elovl5, Spr, Gfus, Alg11, Enc1, Dnajb11, Gm2237, Kcnj4, Arap3, Gm28051, Tmem131, Nkiras2, Cfap263, Smg8, L3mbtl1, Cstb, Rpl21, Spsb3, Dock3, Bop1, Habp4, Fxn, Sec61b, Washc3, Sulf1,
Cd164, Shroom2, Arl6ip4, Htra1, Mafa, Helb, Arhgef39, Dlgap1, Sec13, Yipf6, Rnf187, Itgb4, Tfb2m, Lsg1, Trub2, Rsf1, Fanci, Rigi, Lyar, Trim11, Cul5, Rab28, Sh2d5, Dpp3, Sfxn4,
Rab2a, Mau2, Dnali1, Gm10203, Zmat5, Cwc25, Babam2, Trmt112, Fbxw5, Dnaaf3, Zbtb49, Surf1, Sumo2, Tnfsf12, Tmem116, Hilpda, Cnbd2, Ccdc60, Rpap1, Vamp3, Sik3, Frs2, Gtf2i, Peli3, Agpat3,
Sox9, 4933430I17Rik, Bltp1, Btbd3, Mob2, Tceal9, Nrde2, Eloa, Rev1, Amt, Tada1, Apbb2, Zfp354b, Acad12, Nckipsd, Fabp12, Efcab11, Hdac11, Cdv3, Lats1, Dgkq, Hmcn2, Coq10a, Gpx8, Rad51ap1,
Exoc8, Mrpl37, Fbh1, Kdm4d, Slx9, Acss2, Fabp3, Cdc42se1, Ddi2, Dnajc17, Smg7, Tspan15, AU041133, Pgp, Tor4a, Cebpz, Pias2, Axin2, Nbas, Ube2v2, Rhot1, Vps36, Afg2a, Mrps16, Nsun4,
Rab34, Gmeb1, Ndufs8, Mex3c, Cntrl, Mtmr10, Kdm5b, Myh10, Npl, Gna15, Kat6a, H2bc9, Smim12, Zfp580, Atf3, Stk36, Grk2, Galnt11, Lingo1, Kazald1, Zfp345, Patj, Stx3, Spata6, Ints12,
Senp6, Oxsr1, Pttg1ip, Rnf146, Tenm3, Slc1a4, Ppfibp2, Mfap1a, Idh3a, Tigd2, Golph3, Ap4b1, Gpc5, Kdelr1, Manf, Ttc19, Apobr, Rhd, Rabggta, Fuom, Igf2bp2, Usp20, Lyset, Pycard, Zswim6,
Fastkd2, Klhdc3, Arih2, Nmd3, Poglut1, Gphn, Bsn, Rsl1, Spag6, Thumpd2, Bag1, Pycr2, Smarcc1, Prmt7, Slc39a3, Fam167a, Uvrag, Bcl11b, Cnot8, Pheta2, Tyw1, Tex13c2, Nt5c3b, Stag3, Rpn2,
Vdac1, Asb3, Gm3604, Zfp322a, Eloc, Romo1, Scrn3, Decr2, Rnpep, Ppp1r2, Ubap2l, Izumo4, Pdha1, Capn1, Tmem243, Meis1, Zfp281, Dr1, Snrpb2, Ap1s3, Coq6, Srf, Thumpd1, Nme4, Stard4,
Marchf6, Cep131, Foxred1, Slc12a5, Gabpb1, Lsm14a, Dpysl5, Smim10l2a, Arpc5, Orc2, Usp32, Pcnp, Garre1, Rps27, Zbtb45, Gm5113, Bbs5, Srebf1, Angel2, Vamp1, Gnl2, Prpf4b, Wdr26, Tmem208, Phykpl,
Rdh14, Zmiz2, Sox12, Chchd2l2, Fcho1, Mzt1, Marveld2, Six2, Defb36, Cbr4, Sgk1, Smim1, Pdxp, F11r, Limk2, Trib1, Comtd1, Rap1gap, Synj1, Gm10941, Apoc1, Phf6, Mea1, Zscan12, Rnf167,
Sowahb, Rgs10, Adsl, Qrich1, Tbc1d20, Slc22a21, Zer1, Rrp1b, Kif17, Cdh1, Wdr83os, Ei24, Nme6, Mastl, Rrp12, Fance, Abca8b, Cwc22, Adgrg1, Hacd2, Lmf1, Prdm9, Rbm45, Selenos, Spa17,
Nherf2, Usp4, Bzw2, Ago3, Irak2, Pik3r2, Swi5, Rbm46, Mospd3, Cpt2, Sdr42e1, Pcdhga12, Kazn, Acp7, Arhgap44, Trps1, Bad, Csnk1g1, Cox15, Tmem9, Ripk4, Thbs3, Itsn2, Xpc, Plod2,
Ppid, Map4k2, Foxk2, Slc72a1, Eps8, Kmt2a, Nr2f6, Neurl1a, Pgrmc1, Purg, Golt1b, Zfyve26, Rfc1, Ifitm3, Kiaa0895, Btbd16, Bsg, Chchd1, Crls1, Atxn7l3b, Zscan2, Sc5d, Abcf3, Zdhhc21, Gfod1,
Fmn2, Fgfr2, Cpm, Rpl12, Setdb2, Tubg1, Ptprk, Gm10782, Socs2, Defb1, Crip2, Pin4, Whr1, Agk, Eif3k, Ak4, Atp1b1, Tpm4, Lin52, Sephs2, Rnf17, Zfp11, Tbc1d10c, Xlr3b, Tiam1,
Nr4a1, Tspoap1, Arl10, Hars2, Rida, Armc10, Aasdhppt, Aoc1l1, Hpca, Pip5k1c, Aida, Rchy1, Ppp1r36dn, Actr10, Zfp959, Thap11, Pus1, Med22, Kifbp, Ago2, Nuf2, Baz2b, Frmd8, Mtco2, Pmch,
Me2, Sertad2, Pcdha6, AW146154, Csmd2, Svop, Acd, Sfswap, C1s1, Spg7, Vwf, Zcchc17, Bcas3, Mutyh, Hras, Fam81a, Cxcl16, Irak4, Nln, Hexb, Asf1b, Sugp1, Ube2d3, Prelid3b, Uso1,
Ppp3cb, Bcl2l11, Rbm25, Dhx16, Agpat4, Tnk2, Zfand1, Hibch, Rfx1, Cbr1, Tmco1, Kcnj16, Bola1, Bbs1, Nabp2, Slc29a2, Map2, Zfp566, Plcd1, Smg6, Pgap2, Rps20, Pagr1a, Gypa, Hs3st3b1,
Kif23, Hmx2, Khnyn, Fam76a, Ewsr1, Txndc16, Gatb, Dnajc16, Frmd5, Nr6a1, Rab40b, Trmt6, Noc4l, Trim45, Rbmxl1, Ppp1r16a, Usp5, Ppp1r15b, Cndp2, Txndc12, Ncapg2, Mief1, Arl16, Taf6, Nfam1,
Setd5, Map7, Fbf1, Vamp2, Armc7, Palm3, Jmjd7, Tob1, Ano6, Osgepl1, Rap1gap2, Mgst3, Nubp1, Zfp639, Rtn2, Mfsd8, Cyc1, Rtca, Tbrg4, Eno2, Gstcd, Ubn1, Prss50, Ifitm2, Lins1,
Ccs, Pigf, Snapc1, Dennd2d, Capsl, Tet3, Cd37, Mmgt1, Gbp5, Kank3, Pcsk2, Pecr, Larp1b, Fam171a2, Rps4x, Zbtb7b, Ccdc47, Inpp5b, Srpra, Abca3, Uaca, Hcn4, Atp5f1b, Tpbg, Scaf8,
Zfp612, Acadvl, Dhcr7, Tnrc18, Pacrg, Rpl27a, Rbm34, Cdk13, Dera, E2f3, Shf, Higd2a, Ppip5k2, Lrriq1, Abcb9, Morf4l1, Phf21a, Kmt5c, Acp5, Cdh20, Tomm20, Slk, Tram1l1, Stard3nl, Rock2,
Slc7a9, Adhfe1, Tmem184c, Rita1, Catsperd, Atr, Pbld1, Samd3, Sec61a2, Bpnt1, Atp6v0c, Chtop, Slc3a2, Hif1an, Nacc2, Mrpl3, Crebl2, Oas1g, Lypla1, Cnot6, Grb7, Mllt6, Wdr11, Irf2bp2, Acbd5,
Dhx30, Tmed8, Cln6, Naa60, Sat1, Gprc5b, Dnajc24, Trub1, Krtap5-21, Ppig, Cebpa, Csnk2a2, Mtf1, Borcs5, Pcmtd2, Dmap1, Camk2b, Rnf220, Six4, Naglu, Tcp11l2, Smpd2, Eif3a, Gna13, Katnip,
Itpk1, Mettl28, Atp6v1g1, Cdc42bpb, Otud7a, Abhd17b, Bcl9, Synrg, Kat2b, Pla2g12b, Fam120b, Dnmt1, Tmem163, Nicn1, Gm11042, Npepps, Cep83, Atp9a, Upk1a, Slc6a16, Tmeff1, Zfp879, Samd14, Pcdhb21, Arhgef17,
Tmem170, Tspan4, Ferry3, Ptgr3, Tspan12, Tollip, Ccdc124, Tmem170b, Map3k20, Txndc17, Prxl2a, Hoxd3, Gabarapl2, Dtymk, Lad1, Ing5, Parn, Ddx39b, Mtbp, Birc6, Pcnt, Cuedc2, Slc16a11, Tmx1, Proser3,
Rps27l, Ubac2, Nme5, Qser1, Fam20a, Atp6v1e1, Ccdc68, Mid1ip1, Zfp219, Enho, Aox3, Fam110a, Alpk3, Rps26, Zfp59, Ift38, Malsu1, Zfp263, Stil, Sardh, Erap1, Mrpl28, Msl1, Pdik1l, Adprs,
Sfr1, Calr, Prrc1, Gm42878, Stk11, Lrpap1, Rdh5, Ilkap, Ppp2r5a, Sgta, Mecr, Man1a2, Zfp946, Spns1, Bnc2, Zfp398, Rhbdd1, Tubb5, St13, Zbtb21, Atg14, Pcdhgb4, Gmeb2, Rassf3, Tesk1,
Fndc3a, Ttc13, Mysm1, Tmed6, Prpf19, Specc1l, Mrrf, Sipa1l3, Hip1, Hltf, Fgfr1, Armcx5, Creld1, Ighv8-2, Draxin, Unc13a, Ddx49, Asb6, Kdg4, Stat5a, Ing4, Ogt, Ntmt2, Zfp267, Trpc4,
Pam16, Tmem131l, Vwa5a, Prkar2a, Larp7, Pjvk, Brd7, Lrrc75a, Raf1, Capzb, Tph1, Pcbd2, Golph3l, Ppard, Sec24c, Nsdhl, Lias, Emc1, Ubp1, Hdgfl2, Ccdc82, Larp4b, Snx15, Hagh, Rnf157,
Zfp217, Foxj2, C130073F10Rik, Runx2, Rusf1, Tubgcp2, Farp2, Vma12, Otulin, Wbp4, Erlin2, Greb1, Ptpn23, Mdc1, Sgsm1, Mcat, Hax1, Pofut4, Etnk2, Slc52a2, Ptges2, Tceanc, Zfp770, Tti1, Polr2f,
Ptpn21, Supv3l1, Gtf2h5, Zfp473, Kctd7, Elp4, Kcns2, Cnot7, Asnsd1, Wasl, Oip5, Pcbp2, Heca, Mipep, Usf2, Lmbrd2, Mrps27, Fh1, Prdm15, Adgrl1, F2rl1, Atp6v1a, Fbxl20, Sh3glb1, Uck2,
Oaz2, Chd1l, Diablo, Fdft1, Mcrip1, Tpm3, Tnfaip8l1, Cldn3, Dctn2, Hivep2, Gipc1, Helq, Htra2, Ica1, Lcorl, Api5, Tnrc6b, Usp1, Rnf32, Zkscan2, Rbmx2, Dock4, Rpl19, B230217C12Rik, Mdm4,
Gnb2, Slc35e4, Nudt5, Gpbp1, Gjb2, Frmd4b, Ripor2, Atp1a1, Chchd5, Utrn, Dapp1, Best1, Cryz, Pip4k2a, Ctdp1, Fsbp, Tmppe, Scfd1, Col2a1, Xab2, Parm1, Stx7, Tmem218, Zfp871, Glo1,
Mrps17, Tor2a, Pcgf3, Trim29, Ptp4a2, Mafb, Rnf141, Trappc12, Sppl3, Exoc4, Mak16, Arl6ip1, Zfp940, Bin3, Fnta, Gm9945, Dync1i2, Mpv17l, Zfp846, Bub1, Aptx, Mxd3, Psma6, Tmem161a, Slc36a1,
Tmem141, Glb1l2, Grid2ip, A930004D18Rik, Gskip, Nrbf2, Armc6, Gm3086, Esr2, Trpm8, Sacm1l, Fundc1, Zswim9, Prkcd, Zfp950, Coro2a, Ndufs2, Emid1, Tatdn1, Tedc2, Mrps18c, Sac3d1, Actr3, Cd5l, Ccdc171,
Zfp787, Plin3, Nudt16l1, Prdx4, Ddo, Pls1, Ndufaf5, Zw10, Mrps11, Cacnb1, Areg, Skic3, Polr2a, Gstp3, Bcap31, Cdhr1, Prrg2, Pprc1, Pax5, Efna1, Echs1, Oas1b, Vamp4, Npcd, Ninj1,
Rbm33, Zfp27, Gm28044, Twnk, Chic1, Niban1, Mast4, Noa1, Myo9a, Wdr46, Nudt8, Senp7, Rap2a, Card10, Nono, Cldnd1, Akr7a5, Tvp23b, Rnf4, Gm525, B9d2, Lyrm7, Epb41l4b, Artn, Itgbl1,
Pde8a, Polq, Ggta1, Irgm2, Gm20441, Gsta4, Hsd17b1, Rps25, Fdxr, Fbxo27, Mpi, H2-T13, Dnajb9, Psmd3, Amigo3, Cox18, Tacc3, Rbm4b, Det1, Cox11, Rack1, Hmgcr, Cecr2, Iqgap3, Galt,
Il1r2, Ccdc42, Elf2, Hint3, Cnot6l, Slc31a2, Mettl14, Gnl3l, E2f8, Ppcdc, Casz1, Klhl11, Fkbp1a, Eno1, Glipr2, Snrnp70, Smim43, Mblac2, Aig1, Sbk1, Wdr81, Fam227a, Kif13a, Zfc3h1, Ndufb6,
Ak1, Mrpl46, Churc1, Bud13, Mrpl17, Crk, Atosa, Ghr, Stip1, Srfbp1, Rsph3b, Son, Hspa1l, Zfp598, 4930524J08Rik, Uggt2, Bmp4, Capn5, Ubl5, Cdpf1, Ahnak2, Pced1a, Leng8, Thop1, Dgke,
Vgf, Cox5a, Pick1, Ift81, Slc2a1, Gm21985, Zscan25, Tshz1, Rbfa, Pkmyt1, Chtf18, Dph7, Catsper2, Amn1, Hs2st1, Tcta, Gpd1l, Gm20458, Kif2c, Ube2k, Rnf34, Rnf113a2, Ppp2cb, Tbc1d8b, Gnaz,
Tinf2, Prkca, Matr3, Map2k2, Tpr, Jak1, Wdr89, Capn15, Atxn2l, Pabpc1l, Mtx3, Tbcc, Kdm7a, Irag1, Plekha8, Tmem59, Tube1, Pes1, Sox13, Ankrd17, Gosr2, Rwdd1, B4galt7, Cactin, Gbgt1,
Atg10, Mbnl1, Atxn3, Ttc38, R3hdm2, Cpsf2, Chpf2, Nkx2-2, Luc7l3, Tm7sf3, Wee1, Tm9sf2, Tst, Asb7, Mfn2, Cisd1, Clec2h, Myrf, Ednrb, Hdac6, Zfp821, Yipf4, Fam53c, Nr2c2, Neurl2,
Paox, Dgat1, Zfp65, Zfp296, Tecpr2, Upp1, Ovca2, Tlnrd1, Auh, Pask, Ttc9c, Mbp, Myo10, Med11, Fbxo42, Bcl2l1, Epn3, Esrp1, Aatf, Mydgf, Tafa2, Selenok, Atg2b, Tram1, Pcdhgc4,
Ppp4r4, Cept1, Rnf7, Thada, Cct2, Sema4b, Kif21a, Syne4, Trip10, Phc2, Mdfic, Myl6, Zfp418, Mcl1, Dcun1d1, Mapk1ip1l, Krt14, Qtgal, Xpa, Cadps2, Arl4a, Eif2ak1, Upf3b, Gadd45a, Fem1a,
Metap1d, Rflnb, Arhgef26, Plekha2, Sox21, 1110004F10Rik, Ebf1, Fimp1, Atpaf1, Atg12, Otos, Idua, Agbl3, Maco1, Kctd2, Cdc42se2, Taldo1, Gpi1, Lhpp, Sack1b, Pcbp4, Atxn7l1, Pdcd10, Mef2a, Ptpn18,
Prpf8, Vps33a, Snf8, Rhpn2, Ap3m2, Hebp2, Adh6b, Tmem175, Rmi2, Rps6ka2, Afp, Lrr1, Slc25a46, Zfp82, Srm, Gipc2, Oas1c, Ell, Lpcat1, Rabl2, Rem2, Opn1sw, Ergic3, Dync1li2, Eif4b,
Tmed5, Cdc40, Flcn, Flot2, Syp, Wipi1, Adprm, Foxp4, Sync, Mycl, Dnajc25, Ap3s2, Tmem108, Aldh1l2, Npy1r, Irgq, Kif20a, Cc2d2a, Zfp316, Trav13-5, Lamp2, Porcn, Uba1, Nsun5, Smu1,
Slc29a3, Thap12, Nol12, Mcur1, Ctsz, Zwint, Atg4b, Gnptg, Rnpepl1, Ccdc63, Snhg11, Fbxo38, Unc5d, Abhd10, Deaf1, Btbd1, Ptrh2, Uba52, Cenpc1, Lamtor2, Spag5, Hcfc1, Btg3, Lax1, Abcc10,
Ciao3, Bbip1, Mlf1, Fam98a, Mtf2, Lrrc31, Vps41, Gart, Thoc3, Hadha, Ca9, Nelfe, Vps45, Psme3, Adpgk, Kidins220, Ptpn1, Hddc3, Pex6, Nsmce1, Snx30, Slc66a2, Ephb4, Aamp, Zfp952,
Ca2, Odf2, Xrn2, Smarcb1, Psd, Aldh2, Hdlbp, Crot, Tmem68, Zfp786, Ubiad1, Taf11, Reep6, Dhps, Cend1, Creb3l4, Ephb3, Map2k1, Magi1, Rab5a, Bub3, Caprin1, Dab2, Clptm1l, Haus2,
Rpsa, Atad2, Rnf114, Adrm1, Pex5l, Ube2i, Gm5148, Smcr8, Synj2, Coa8, Cltc, Nmral1, Brd10, Fbxl18, Prpf31, Gm8206, Yif1b, Cox4i1, Dcaf4, Zfp90, Ttl, Fam171a1, Rxrg, Sema4d, Dcp1b,
Iqcc, Ergic2, Dnttip2, Pmepa1, Furin, Chchd7, Arap1, Zfp623, Map2k4, Klhl24, Dhx33, Ndufs5, Zfp703, Adora2a, Cbx4, Slc35b2, Dok2, Marchf4, Ap3b1, Tbata, Plekha5, Tkt, Specc1, Psg16, Bcl3,
Mrtfa, Lmo7, Or13p4, Chkb, Nr2c1, C1d, Alg12, Agtrap, Zbtb35, Dmac2l, Cln5, Stk39, Sntb2, Elovl6, Plin5, Guk1, Lpin1, Plekho1, Ccdc92, Ap1m2, Phtf1, Pfkm, Abcd3, Ciao1, B230307C23Rik,
Fads1, Ralgps2, Lbr, Max, Ecsit, Tprkb, Tnip1, Sel1l3, Shld1, Kptn, Hmox1, Dcbld2, Atg13, Dusp13, Lrfn3, Lin28a, Senp2, Cdc42ep3, Iffo2, Dhx37, Eif3c, Neurl4, Rhbdd3, Mlf2, Ints1,
Fancd2, Arfgap1, Parp3, Zfp184, Clpb, Ddx24, 9130213A22Rik, Rapgef3, Mapkap1, Rexo2, Ccdc136, Vps9d1, Armc2, Nrm, Cep72, Cbfa2t2, Gpd2, Pkig, Mdh1b, Hykk, Igsf3, Gtpbp3, Fbxw11, Cfap46, Myb,
Kcnu1, Cdca4, Sox11, Rin1, Caap1, Med19, Icmt, Hspa4l, Tmem50b, Pcdha10, Hdac7, Mterf3, Smndc1, Gm20479, Gstt3, Cxxc4, Nceh1, Cstad, Enpp4, 2610008E11Rik, Taok3, Vac14, Gm21738, Aox1, Tubg2,
Rpl30, Zfp24, Ltbr, Mis12, Slc9a8, Vgll1, Pou4f1, Ncaph2, Hspa4, Slc12a2, Plpp3, Agpat5, Ss18, Scg5, Aloxe3, Ptpn12, Psat1, Asb13, Safb, Olr1, Pura, Spaca9, Arvcf, Tpgs1, Ahcyl2,
Usp28, Ift43, Rgs20, Cops4, Ajm1, Osbpl5, Htr6, Gtf2b, Rhou, Sar1a, Fadd, Catspere2, Fcsk, Ptges3, Bsdc1, Narf, Dnase1l1, Pxylp1, Osbp, Slc2a6, Rps6kc1, Rps23rg1, Ltbp1, Nudt3, Pdp2,
Cnpy1, Gsta3, Tmbim1, Ndufb2, Gstm6, Ints8, Lrrc3c, Tcf7l2, Mphosph6, Sec61a1, Nol8, Spg11, Ankib1, Ptbp1, Calm1, Smim14, Zfpl1, Zbtb8a, Mrm1, Arl6ip5, Ppp1cc, Hscb, Idh3b, Pla2g7, Ikzf5,
Fam163b, Tra2a, Dgcr8, Zhx3, Acp2, Socs4, Sco1, Pabpc4, Lrp6, Tank, Etfa, Brme1, Ube2q1, Tex46, Zfp746, Xlr3a, Colgalt1, Trnt1, Sds, Sesn1, Dffa, Anln, Ipo13, Arl15, Zfp451,
Cep170, Rictor, Lama5, Gstm4, Brd4, Zdhhc22, Hsd17b12, Ino80e, Ing3, Sdf2l1, Pecam1, Otud1, Cfap119, 2310033P09Rik, Chmp3, Wdr44, Sympk, Ptgs2, Irf2, Rab24, Srpk1, Actg1, Shcbp1, Mphosph9, Wwc2,
Ropn1l, Zfp948, Zfp266, Adam15, Fbxo34, Ube2d1, Gins1, Akt1s1, Neu1, Polrmt, Gga2, Cdc14b, Garin5a, Ociad1, Dnai1, Pum2, Swap70, Hmgcs1, Ahcyl1, Sytl2, Ca5a, Cep112, Kctd13, Snx1, Gstk1,
Wtap, Ep300, Rnft2, Acadsb, Smg9, Prpf18, Tef, Gbf1, Brd2, Snx14, Atp8a1, Golm1, Ctnnal1, Papola, Top3b, Suco, Rhobtb1, Hyou1, Rbbp6, Lrrc15, Gpr161, Tcf4, Nras, Atp6v0a4, Phkg1,
Ypel5, Ccdc191, Pnpla6, Ppp2r2b, Ajuba, Pola1, Rbm42, Slco4c1, Irx2, Dynlt2b, Prepl, B3galnt2, Ift27, Spint1, Iba57, Rai14, Erh, Lztr1, Gdf5, Slc35c1, Cnot11, Mok, Id4, Dpep3, Ech1,
Prr13, Peds1, Ankrd46, Sec31a, Slc11a2, Zcchc2, Kcnh6, Endou, Krt15, Ect2, Cdca7l, Brd9, Rft1, Fau, Rars2, U2af1l4, Myo5b, Ppp2r1a, Nsun3, Arnt, Rasl2-9, Plekhg4, Mxd1, Fam107b, Rps7,
Ap1s1, Bag4, Zfp658, Rxfp2, Traip, Ctdspl2, Trim28, Mcm3ap, Zmym4, Tbp, Mcee, Atxn7l3, Btbd2, Afg3l2, Bdh1, Pex7, Lrguk, Trpc4ap, Coq5, Spmip7, Arg2, Sipa1l1, Phrf1, Gfpt2, Map3k5,
Aurka, Arrdc1, Rc3h1, Prkdc, Cnot1, Dnajb6, Prc1, Slc61a1, Wbp1, Tnpo2, Dbr1, Tirap, Tmem52, Abca4, Nos1, Inafm1, Zbtb44, Prnd, Ddias, Nhsl1, Arhgap9, Stard7, Synj2bp, Rnf19a, Magohb,
Taf13, Pip4p2, Zfp229, Rpl5, Socs5, Sf3b1, Tsc1, Pcgf2, Hspb8, Mettl1, Ywhag, Rab5if, Fgd6, Gpsm1, Pdia5, Ercc4, Daglb, Znrf2, Zfp273, Cherp, Cdon, Ankra2, 5730596B20Rik, Nkapl, Tdh,
Hipk4, Bmal1, Sptbn4, Uevld, Trim3, Ncam1, Adprh, Mnat1, Cacybp, Ctns, Ssr3, Urod, Arhgap18, Klk1, Wdr36, Pcgf1, Stx16, Itgb5, Pex13, Nedd4l, Tmem86a, Zfp708, Nbeal2, Clip1, Cyp2s1,
Wdr33, Mlana, Faap24, Plat, Entpd1, Anapc7, Srrm1, Galnt18, Rab30, Osbpl10, Mettl25, Afmid, Tnfaip8l2, Tesc, Morc2b, Ipo8, Psme1, Ciapin1, C2cd3, Rap1gds1, Tmem165, Mrpl22, Pim2, Ifngr1, Nek6,
Npas2, Ccne2, Flna, Pald1, Cnep1r1, Ube2f, Tmed7, Gng12, Yy1, Elovl2, Vcpip1, Large1, Rab3il1, Gm37240, Zfp995, Prrc2a, Anp32a, Lyzl6, Hsph1, Rex1bd, Fyn, Tor3a, Kcnh1, Or4d11, Dppa2,
Dll1, G3bp1, Sdhaf4, Bbs7, Nabp1, Tbc1d23, Tsnax, Gdpd5, Dsn1, Dhx9, Hypk, Upf1, Taf6l, Eif4a3, Eif5a, Serpina3i, Spdl1, Gpr137, Myl12a, Coq10b, Zfp523, Hdac10, Flt3l, Prpsap2, Man2b1,
Foxr1, Ilk, Ilrun, Mia, Gm9922, Pou5f1, Mmp14, Pkp2, Prkag2, Pxmp4, Actr6, Ece2, Slx1b, Rnft1, Lin37, Snrpd2, Sp2, Slc24a1, Zfp637, Dynlt4, Alcam, Pbx4, Kcnh2, Chd1, Ercc2,
Erp29, Cutc, Ap1s2, Pitpnb, Fntb, Kmt2b, Gps1, Bclaf3, Arhgdia, Lpar6, Prss48, Cxxc5, Gdf3, Cdr2l, Etv4, Slc25a35, Pdzd8, Ccdc43, Lmnb1, Nf2, Atg9a, Cldn23, Flywch1, Kat5, Fcor,
Mroh7, Chmp4b, Psph, Trav5-1, Get1, Serf1, Serpine1, Ubac1, Wwp1, Rabl3, Chmp6, Mmp9, Neu3, Gadd45b, Asl, Gys1, Cct8, Ccdc86, Ints5, Jmjd1c, Tbc1d10b, Polr2m, Mtnd5, H2ac18, Hemk1,
Ankrd6, Sptan1, Zfp954, Hgs, Sanbr, P3h4, Rbm15, Ift140, Sh3bgrl2, Ubl7, Vangl1, Defb11, Nfkb2, Mrpl30, Ebi3, Rcc1l, Spata24, 2210016L21Rik, Serinc4, Cacna1b, Plekha4, Nob1, Mamdc4, Akip1, Cdc34b,
Zzef1, Bin2, Dhx35, Gid8, Tsga10, Hspbp1, Gm3625, Ap5z1, Tcf19, Trim17, Rrbp1, Coq8b, Id3, Commd1b, Or13c7c, Epx, Gtpbp2, Mdm2, Lman2l, Kdm2b, Nt5c3, Gli1, Spast, Btbd7, Git2,
Hemk2, Phf8, 4933406P04Rik, Rrn3, Ccdc22, Rexo1, Vcl, Anxa5, Usp19, Utp14a, Ppp1r3c, Zfp1004, Srsf4, Camk2n1, Usp12, Ccdc59, Dnajb1, Duoxa2, Rab3a, Arhgap32, Schip1, Eef1e1, Aipl1, Rnf214, Gan,
Exoc6, Ptpn14, Rpl7a, Ist1, Entpd7, Six6, Sdha, Tfg, Rbpms, Coro7, Cenpu, Nprl2, Efna3, Gpaa1, Ndufa12, Apcdd1, Smarcd1, Cox7a1, Syncrip, Islr2, Plekhs1, Josd1, Copb1, Ift70b, Hif1a,
Blzf1, Nutm2, Pdzd7, Epc1, Rcn2, Sft2d2, Rars1, Apba1, Ankrd12, Klf2, Pcbp1, Rpl36a, Lrp12, Naa20, Pex3, Mfap3, Magi2, Nkrf, Rnf128, Mnd1, Ndufa7, Ccdc137, Zfp706, Frs3, Nupr2,
Nemp2, Ccng1, Sh3gl1, Vwa8, Sgo1, Ticam1, Zfyve27

Transcription factor: Arid3a (AT-rich interaction domain 3A)
